# spermatocyte division

Organism: Rattus norvegicus
Source: Gene Ontology annotations
Aspect: biological process
Evidence codes: IBA biological aspect of ancestor; IEP expression pattern; IMP mutant phenotype; ISO sequence orthology

The meiotic divisions undergone by the primary and secondary spermatocytes to produce haploid spermatids.

Genes annotated directly (3):
- Topaz1 (testis and ovary specific TOPAZ 1): acts upstream of or within, ISO | involved in, IBA
- Mos (MOS proto-oncogene, serine/threonine kinase): involved in, IEP PMID:11846449
- Spata22 (spermatogenesis associated 22): involved in, IMP PMID:23903057

Identifier: GO:0048137
Synonyms: spermatocyte cell division
Parent terms: is a cell division; part of spermatogenesis
